Organism: Caenorhabditis elegans
Source: Alliance of Genome Resources disease annotations
Evidence codes: IEA electronic annotation

Associated genes (1):
- mars-1 (Methionine--tRNA ligase, cytoplasmic;tRNA-binding domain-containing protein): implicated via orthology, IEA based on MARS1 (Hsa)

Disease: hereditary spastic paraplegia 70
A hereditary spastic paraplegia characterized by infantile onset of motor delay and difficulties walking due to spasticity of the lower limbs that has material basis in compound heterozygous mutation in the MARS1 gene on chromosome 12q13.3.
Identifier: DOID:0070454
Synonyms: autosomal recessive spastic paraplegia 70; SPG70
Parent terms: is a autosomal recessive disease; is a hereditary spastic paraplegia
